# increased circulating glucagon level

Organism: Mus musculus
Source: Mouse Genome Informatics, Mammalian Phenotype annotations of single-gene genotypes

increase in the blood concentration of the peptide hormone secreted by the alpha cells of the pancreas that normally plays an important role in regulation of blood glucose concentration, ketone metabolism, and several other biochemical and physiological processes

Genes whose perturbation gives this phenotype (19):
- Prox1 (prospero homeobox 1): Prox1<tm1Gco>/Prox1<+> PMID:16170315
- Clic5 (chloride intracellular channel 5): Clic5<jbg>/Clic5<jbg> PMID:20357015
- Slc2a2 (solute carrier family 2 (facilitated glucose transporter), member 2): Slc2a2<tm1Thor>/Slc2a2<tm1Thor> PMID:9354799
- Zbtb20 (zinc finger and BTB domain containing 20): Zbtb20<tm1.1Wpjz>/Zbtb20<tm1.1Wpjz> PMID:19273596
- G6pc3 (glucose 6 phosphatase, catalytic, 3): G6pc3<tm1Rmob>/G6pc3<tm1Rmob> PMID:17023421
- Sstr5 (somatostatin receptor 5): Sstr5<tm1Hawi>/Sstr5<tm1Hawi> PMID:12511609
- Lepr (leptin receptor): Lepr<db-3J>/Lepr<db-3J> PMID:6993269; Lepr<tm1Jke>/Lepr<tm1Jke> PMID:22326958
- Rims2 (regulating synaptic membrane exocytosis 2): Rims2<tm1Sse>/Rims2<tm1Sse> PMID:20674857
- Klf15 (Kruppel-like transcription factor 15): Klf15<tm1Jain>/Klf15<tm1Jain> PMID:17403374
- Nqo1 (NAD(P)H dehydrogenase, quinone 1): Nqo1<tm1Akj>/Nqo1<tm1Akj> PMID:11309386
- Gls2 (glutaminase 2 (liver, mitochondrial)): Gls2<em1Xen>/Gls2<em1Xen> PMID:29578539
- Thra (thyroid hormone receptor alpha): Thra<tm1.1Fcas>/Thra<tm1.1Fcas> PMID:21914860
- Dnajb9 (DnaJ heat shock protein family (Hsp40) member B9): Dnajb9<Gt(KST256)Byg>/Dnajb9<Gt(KST256)Byg> PMID:24336520
- Brd2 (bromodomain containing 2): Brd2<Gt(RRT234)Byg>/Brd2<+> PMID:19883376
- Dpp4 (dipeptidylpeptidase 4): Dpp4<tm1Nwa>/Dpp4<tm1Nwa> PMID:10823914
- Fto (FTO alpha-ketoglutarate dependent dioxygenase): Fto<I367F>/Fto<I367F> PMID:19680540
- Mir375 (microRNA 375): Mir375<tm1Stf>/Mir375<tm1Stf> PMID:19289822
- Sec61a1 (SEC61 translocon subunit alpha 1): Sec61a1<m1Gek>/Sec61a1<m1Gek> PMID:19934005
- Gcgr (glucagon receptor): Gcgr<tm1Jcp>/Gcgr<tm1Jcp> PMID:11785978; Gcgr<tm1Mjch>/Gcgr<tm1Mjch> PMID:12552113; Gcgr<tm1Mjch>/Gcgr<tm1Mjch> PMID:23160527; 1 more

Identifier: MP:0002712
Parent terms: is a abnormal circulating glucagon level; is a increased circulating hormone level
